Organism: Homo sapiens
Source: Harmonizome dataset HMDB Metabolites of Enzymes
Set type: metabolite
Association: protein-metabolite associations by manual literature curation
Measurement: association by literature curation

Genes (34):
APOA1, APOA4, APOA5, APOB, APOC3, APOE, CD36, CEL, CES1, CETP, CPT1A, CPT1B, CPT2, DGAT1, DGAT2, LIPA, LIPC, LIPE, LIPF, LIPG, LPL, MGLL, MOGAT1, MOGAT2, MOGAT3,
MTTP, P4HB, PLB1, PNLIP, PNLIPRP1, PNLIPRP2, PNPLA3, PNPLA4, SLC27A1

Set: TG(18:3(6Z,9Z,12Z)/14:1(9Z)/20:5(5Z,8Z,11Z,14Z,17Z))
Link: http://www.hmdb.ca/metabolites/HMDB52953
